# HLX (H2.0 like homeobox)

Organism: Homo sapiens
Source: DoRothEA, low-confidence levels D and E
Confidence scale: A (highest, curated) to E (lowest, predicted from motifs or co-expression)

Confidence E, positive mode of regulation (352):
ABI3, ABTB1, ACE, ADA, ADAMTS10, ADAMTS7, ADCY4, ADGRA2, ADGRL4, AFAP1L1, AIP, ANGPT2, ANKRD13B, ANKRD13D, ANO2, ANXA2R, AP1G1, APBB1, APLNR, APOL3, AQP7, ARAP3, ARHGAP17, ARHGEF15, ARHGEF2,
ARHGEF40, ARID5A, ATG16L2, AVPR2, BANP, BCL6B, BMP1, BST1, BST2, BTG1, C11orf68, C17orf67, C2CD4B, C9orf40, CALHM2, CARD10, CARD16, CASP1, CCDC102A, CCDC102B, CCM2L, CCRL2, CD34, CD40, CD79B,
CDC37, CDH24, CDH5, CDR2L, CEBPD, CGAS, CHRD, CHST14, CIMAP1B, CLDN11, CLDN15, CLDN5, CLEC11A, CLEC14A, CLEC1A, CLEC2B, CLEC4F, CLINT1, CMTM3, CNRIP1, COL6A1, COL6A2, COLGALT1, CORO2B, COX4I2,
COXFA4L2, CPLX1, CPNE2, CPT1C, CREM, CROCC, CRTAP, CSF1, CTSF, CYGB, CYYR1, DAB2, DDAH2, DENND2A, DIP2C-AS1, DIPK2B, DLC1, DLL4, DNAH17, DNAJB1, DOCK6, DYSF, EBF3, ECSCR, EFCC1,
EFEMP2, EGFL7, EHBP1L1, ELMO1, EMCN, ENG, ESAM, EVA1B, EXOC3L2, EXOC3L4, FAM110B, FAM124A, FAM124B, FAM167B, FAM193B, FCGRT, FES, FGF7, FKBP8, FLI1, FLT3LG, FLT4, FSCN1, FXYD5, GABARAPL1,
GBGT1, GBP1, GDF15, GDPD3, GDPD5, GIMAP1, GIMAP2, GIMAP5, GJA4, GMFG, GNAI2, GNG11, GNPTG, GPR153, GPR162, GPSM3, GSDMD, GUCY1A1, GYPC, HAAO, HBEGF, HDAC7, HEY1, HEY2, HHEX,
HIC1, HLA-B, HLA-C, HLA-E, HLA-F, HOXB2, HOXD9, HPCAL1, HSD17B14, HSPA12B, HSPA1A, HSPA1B, HTRA1, ICAM2, IER5L, IFFO1, IFI27, IFITM1, IGFBP7, IL3RA, INF2, IRF7, ISG15, ISLR, ITGB1BP1,
ITPKB, KANK3, KCNJ2, KCNJ8, KIF17, KIF25, KLF2, KRABD4, LAMA4, LARP6, LCAT, LDB2, LHFPL6, LOXHD1, LPAR6, LRRC32, LRRC8C, LTBP3, LURAP1L, LY6E, LYL1, MAP3K11, MAPK11, MAPK12, MCRIP1,
MECOM, MEIS2, MEOX2, MICB, MIER2, MIIP, MKNK1, MLKL, MMP17, MMRN2, MOCS1, MS4A14, MSX1, MXRA8, MYCT1, MYO15B, MYOM1, NAALADL1, NBL1, NCKAP5L, NFATC4, NOTCH1, NOTCH4, NOVA2, NPDC1,
NRGN, NRM, NRN1, NRROS, NUPR1, NXN, OPN1SW, PAK1, PALM, PCDH12, PCDH18, PCED1A, PDE10A, PDE9A, PDGFRB, PEAR1, PKN3, PLEKHG2, PLOD3, PLVAP, PLXDC1, PLXND1, PPM1F, PPM1M, PPP1R12C,
PPP1R15A, PSMB9, PTMS, PTPRS, PXN, RAB3IL1, RAMP2, RAMP3, RARG, RARRES2, RASGRF2, RASGRP2, RASGRP3, RASIP1, RBP7, RCN3, REM1, RFTN1, RHOC, RHOJ, RIPOR3, RNF125, ROBO3, ROR2, RPS8,
RTL5, RUSC2, S100A13, S100A4, SCARF1, SCARF2, SCN1B, SEMA4C, SEPTIN4, SFXN3, SGPP2, SH2D3C, SH3KBP1, SHANK3, SHFL, SHROOM4, SIPA1, SLC15A3, SLC16A14, SLC16A4, SLC24A3, SLC27A3, SLC35G2, SLFN11, SMTN,
SORBS3, SOX17, SPON2, SPRY1, SSC5D, ST3GAL5, ST8SIA4, STARD8, STAT6, STC1, STK10, STXBP1, SYDE1, TAMALIN, TBX2, TCEA2, TCF4, TCF7L1, TCIM, TCIRG1, TDRD10, TDRP, TESC, TGFB1, TGFB1I1,
THBS3, THPO, THSD1, TIE1, TM4SF18, TMCO6, TMEM200B, TMEM273, TMEM44, TNFRSF14, TNFRSF1B, TNFRSF4, TNFSF12, TRPV2, TSPAN4, TWIST1, UBA7, UBE2L6, USHBP1, VAMP5, VEGFB, VEGFC, VIM, ZBTB46, ZGLP1,
ZNF467, ZNF503
